TORIN 2
Homo sapiens, DGIdb

Targets (7):
- MTOR (mechanistic target of rapamycin kinase): inhibitor; GuideToPharmacology
- PI4KB (phosphatidylinositol 4-kinase beta): inhibitor; GuideToPharmacology
- PIK3C2A (phosphatidylinositol-4-phosphate 3-kinase catalytic subunit type 2 alpha): inhibitor; GuideToPharmacology
- PIK3C2B (phosphatidylinositol-4-phosphate 3-kinase catalytic subunit type 2 beta): inhibitor; GuideToPharmacology
- PIK3C3 (phosphatidylinositol 3-kinase catalytic subunit type 3): inhibitor; GuideToPharmacology
- PIK3CD (phosphatidylinositol-4,5-bisphosphate 3-kinase catalytic subunit delta): inhibitor; GuideToPharmacology
- PRKDC (protein kinase, DNA-activated, catalytic subunit): inhibitor; GuideToPharmacology
